Gene list: Chromosome 10 monosomy 10p
Species: Homo sapiens
Database: Enrichr library Rare Diseases AutoRIF Gene Lists
Set type: genes associated with a disease
Resource: https://amp.pharm.mssm.edu/geneshot/

Genes (11):
- CD4 (CD4 molecule)
- CD34 (CD34 molecule)
- DPT (dermatopontin)
- CD14 (CD14 molecule)
- PTER (phosphotriesterase related)
- DGCR2 (DiGeorge syndrome critical region gene 2)
- ZMYND11 (zinc finger MYND-type containing 11)
- CELF2 (CUGBP Elav-like family member 2)
- CD33 (CD33 molecule)
- INS (insulin)
- GATA3 (GATA binding protein 3)
